Organism: Homo sapiens
Source: Rat Genome Database disease ontology annotations
Evidence codes: IAGP association of genotype and phenotype

Genes annotated directly (2):
- GJB2 (gap junction protein beta 2): IAGP from ClinVar PMID:10204859; IAGP from ClinVar PMID:10218527
- RIPOR2 (RHO family interacting cell polarization regulator 2): IAGP from ClinVar; IAGP from OMIM; IAGP from ClinVar PMID:24033266; 3 more

Disease: autosomal recessive nonsyndromic deafness 104
An autosomal recessive nonsyndromic deafness that has material basis in mutation in the FAM65B gene on chromosome 6p22.
Identifier: DOID:0110465
Synonyms: autosomal recessive deafness 104; DEAFNESS, AUTOSOMAL RECESSIVE 104; DFNB104
Parent terms: is a autosomal recessive nonsyndromic deafness
